Organism: Mus musculus
Source: Mouse Genome Informatics, Mammalian Phenotype annotations of single-gene genotypes

Genes whose perturbation gives this phenotype (1):
- Hnf1b (HNF1 homeobox B): Hnf1b<tm1Sce>/Hnf1b<tm1Sce> PMID:10518496

Phenotype: absent visceral endoderm
absence of the primitive endoderm-derived tissue which remains in contact with and surrounds the extra-embryonic ectoderm and the epiblast and provides signals for the differentiation and patterning of the epiblast; a small number of visceral endoderm cells also contribute to the endoderm of the embryonic gut
Identifier: MP:0012158
Parent terms: is a abnormal visceral endoderm morphology
